Gene list: PMC7564852 F5
Species: Homo sapiens
Database: Enrichr library PFOCR Pathways 2023
Study: PMC7564852
Set type: genes read from a pathway figure of a published paper
Resource: https://pfocr.wikipathways.org/

Genes (13):
- KDM1A (lysine demethylase 1A)
- KDM3A (lysine demethylase 3A)
- ARID1B (AT-rich interaction domain 1B)
- SIRT1 (sirtuin 1)
- SETDB1 (SET domain bifurcated histone lysine methyltransferase 1)
- PRMT5 (protein arginine methyltransferase 5)
- DOT1L (DOT1 like histone lysine methyltransferase)
- HDAC2 (histone deacetylase 2)
- EZH2 (enhancer of zeste 2 polycomb repressive complex 2 subunit)
- HDAC1 (histone deacetylase 1)
- ARID1A (AT-rich interaction domain 1A)
- KDM4D (lysine demethylase 4D)
- TRRAP (transformation/transcription domain associated protein)
